LSM14B
Homo sapiens, Harmonizome dataset Pathway Commons Protein-Protein Interactions

LSM14B, SCD6 homolog B (S. cerevisiae).  (NCBI Entrez Gene Database, 149986)

Link: http://www.ncbi.nlm.nih.gov/gene/149986
Set type: interacting protein
Association: protein-protein associations from low-throughput or high-throughput protein-protein interaction data
Measurement: association by data aggregation

Genes (412):
RPS11, DARS1, KHSRP, MRPS23, LUC7L3, STAU1, ZNF787, PUF60, PSPC1, RPL3, TRMT112, MRPS2, SGPL1, SSBP1, TOP1, PRRC2A, RPL36A, AUH, ELAVL1, LAD1, CPSF7, TFAM, HDLBP, RPL27A, NOLC1,
EIF3A, TUBB, PEG10, MSH6, DTYMK, RPL5, ESRP2, KPNB1, SRSF1, RPS14, SNRPB2, HNRNPAB, RPS28, RPS12, SSRP1, IGF2BP3, PRKDC, HNRNPA1, ATF2, MSH2, GTF2E2, MSI2, H1-10, RFC3, SLIRP,
DDX21, NSUN4, MCM5, SNRPD3, G3BP2, PABPN1, FOXK1, METTL16, SMARCAL1, HMGB2, USP10, MARCKSL1, RPS23, XRCC1, SRRT, RPL23A, MRPL11, YTHDF2, HP1BP3, POP5, RPL31, NFATC2IP, LDHA, POLR3C, C19orf53,
XRCC5, SPATS2L, GRB7, MPHOSPH10, RPS10, RBMX, HNRNPF, MRPS9, ILF2, POLG, SFPQ, TRIM25, ARID3B, H1-4, ZC3HAV1, DRG1, DBR1, RPS4Y1, EML4, POLB, DPY30, ASPH, NRF1, CHCHD1, EIF4H,
RPS29, H3-3A, NMT1, HNRNPLL, HNRNPH2, DDX54, DDX5, HNRNPA0, TFPI, TSLIG2, RPS13, TFB2M, MCM3, HMGB1, QARS, FN1, RPL24, SF3B2, API5, EIF2S3, HMGA2, XRN2, RPL19, EIF4G1, CENPV,
SUB1, CAPRIN1, RPS15A, H1-5, HNRNPD, RPS18, TAF15, MSH3, TRIM28, PECR, ADD1, SERBP1, ZFP91, PLRG1, POLD1, CDC5L, NOA1, TRMT2A, RPS3, RPL17, HSPB3, RPS26, RRP12, DDX6, ZC3H15,
ILF3, LUC7L2, RPL8, TRA2B, PNKP, LSM6, HSPA8, POLR1C, LSM7, EXOSC6, G3BP1, SYNCRIP, NSUN2, PARP1, LRPPRC, MORF4L2, HNRNPK, PBXIP1, RPA1, LSM3, RPP30, LIG3, POLDIP3, NOP9, ALKBH2,
LIN28B, SUPT5H, SF3B1, FXR1, HNRNPM, MARCKS, NONO, RBM15, BUD23, RFC1, EFTUD2, ZC3H4, NELFB, TARDBP, EHHADH, FEN1, POLR3F, THAP11, SRSF4, RFC5, SF3A3, KIFC1, SMARCA5, SREK1, DKC1,
HKDC1, RPS3A, EIF4B, H1-0, GTF2I, RPS27, IGF2BP2, LRRC59, RBM27, SRP9, RFC4, RTCB, SRSF3, RPS17, RBM14, RPS24, CELF1, SMARCC1, RNMT, AIMP2, STRBP, RPL22, MYBBP1A, DECR1, NUDT21,
DDX17, BYSL, RTCA, CMAS, XRCC6, USP39, USP7, THRAP3, TSLIG3B, TIA1, HSPA1B, BCLAF1, RPL26L1, TSLIG3A, CPSF2, ASF1A, LSM14A, STRAP, EPB41L2, RBM10, YBX1, RPS7, NUCLEOLIN, FUBP3, DHX9,
UBC, RNASEH1, PUS7, RPS2, GUF1, CCDC59, RPS25, PRPF19, POLR2E, PRPF31, LGR4, ACLY, RBM19, IMPDH2, RBM12, RBM42, SART1, EIF3F, DAZAP1, RPL32, FBL, GTF2B, SNRNP200, U2AF2, RBM39,
LSM1, DDB1, MARK2, GEMIN5, A1CF, COBLL1, ALYREF, DDX18, DDX3X, H1-2, EPRS1, LSM2, FUS, SRP14, RECQL, EWSR1, SYNE1, PLK1, SNRPA1, GRWD1, SRSF7, CPSF6, HEXIM2, MARS1, CNBP,
NOB1, PSIP1, MRPL22, HNRNPH3, TRIM56, ERI1, CSTF2, CIRBP, AIMP1, SRSF5, DDB2, NXF1, EIF2S2, FUBP1, KARS1, GRSF1, LYZ, DDX3Y, MGME1, SRSF2, TMEM214, SMU1, IMP3, SDAD1, EIF2AK2,
DHX15, HMGA1, SRSF6, IK, RPL35, ADD3, DDX42, PTBP1, CPSF1, DIS3L2, DDX1, HNRNPDL, RPL23, FASTKD2, KHDRBS1, SNRPD2, TSLIG3C, U2AF1, HNRNPL, SSB, TIAL1, RFC2, RPS4X, ARID3A, ZRANB2,
PCBP2, MRM1, RARS1, HNRNPA2B1, MOGS, RPS8, SND1, HNRNPA3, RPL38, HECW2, SF3B3, RPUSD2, MICU1, IGF2BP1, DNAJC9, SNRPD1, MTREX, RTRAF, HNRNPU, METTL17, CSDE1, RSL1D1, PPP1CA, MAP4, SRSF11,
PCBP1, RPS9, RPS4Y2, TBL2, LUC7L, NPLOC4, CTNND1, EMG1, EXOSC4, PEG3, POLR3B, DIS3, NAA38, RPS6, POLRMT, HSPA9, HNRNPR, TRMT61A, ATIC, POLR3E, PDF, POLR3A, MPG, DUS3L, GAR1,
TRMT6, RPL26, H4C6, PES1, HEXIM1, EIF2S1, POLR2H, APTX, HNRNPH1, HMGB3, UBAP2L, RAMAC
